Organism: Homo sapiens
Source: Enrichr library Elsevier Pathway Collection
Set type: genes taking part in a curated pathway
Resource: http://www.transgene.ru/disease-pathways/

Genes (31):
AHR AKT1 APAF1 ATF4 ATF6 BAG1 BAK1 BAX BCL2 CASP3 CASP7 CASP9 CEBPB DDIT3 EDEM1 EDEM2 EIF2AK3 EIF2S1 ERN1 HSP90AA1 HSPA1A HSPA5 MAP2K3 MAP2K6 MAP3K5
MAPK14 PPP1CC PPP1R15A PPP2R1A TRAF2 XBP1

Set: ER Stress (Unfolded Protein Response)
